# E-cadherin signaling events

Organism: Mus musculus
Source: NCI-Nature Pathway Interaction Database, Enrichment Map gene sets
Note: members projected from human orthologs

Genes (3):
- Cdh1 (cadherin 1)
- Jup (junction plakoglobin)
- Ctnnb1 (catenin beta 1)
